SALL1 (spalt like transcription factor 1)
Homo sapiens, ChEA3 tissue library, heart

Content: genes co-expressed with the factor in samples of this tissue

Co-expressed genes (300):
CCKBR, MINAR1, FOXA1, NR6A1, SKA1, DGKK, PRDM1, UGT3A2, SYT10, TRIM71, SLC10A4, TOX3, ATOH1, CAPN13, APELA, NEO1, FLRT3, NCAPD2P1, PROKR1, DEPDC1B, FGD6, ST8SIA3, BMPER, STOX1, CDCA7,
SEPTIN3, ACVR2B, ZNF93, PTPN13, RFWD3, EPHB2, CHRNB4, OTX1, RAD51AP1, PRIM1, ERVV-2, CSNK2A2, PROM1, HNF1B, AMOT, CHRNA3, SOFU1, NASP, EZH2, CBX5, CLDN2, RUBCNL, TAC3, ZNF608, DTL,
HHEX, KIF4A, CBLN2, CSE1L, ESPL1, STIL, SCAF4, FANCD2, FBXO5, CDC6, NUP50, LYPD6, RP11-175P13.3, ITLN2, CCDC34, ISL1, OVOL2, CPSF3, CEP72, KIT, SMARCC1, LRIG3, LRRC4, TPM3P9, ZNF280B,
NCAPH, P3H2, RP11-1035H13.3, ABCB11, FOLR1, RP11-551G24.2, ZBTB39, CIT, NEMP1, TRPM6, MCM10, EXO1, KIF15, FAM89A, HELLS, FZD5, POLE, RRM2, NPY, CCDC77, GINS1, AIM2, WDHD1, CXCR4, MCM8,
DDIAS, CPAP, NUCLEOLIN, CHEK1, STXBP5L, KDM6A, ST8SIA2, JADE3, ATP6V0A2, HASPIN, RFC3, PASK, AFF2, NRP2, UNC5D, RPL17P22, ZNF280C, ZNF730, GGT2P, PLPPR5, AADAT, BRIP1, SMC1A, PNN, KIAA1958,
OR7E117P, DUSP6, LRRN1, CASK, DNA2, ENO1P2, HACD3, SENP1, SCML2, SPDL1, PSTPIP2, TIMELESS, KIF5C, CCNJ, TIAM2, FANCI, SIN3A, POLA1, MASTL, BCL9, NKX3-1, KDM1A, CBX1, RPS3AP34, LAMA1,
LYPD6B, SLC35B4, RPL6, PEG10, CDC7, WNK3, BLM, FKBP1AP2, GPR19, CLVS2, CDC25A, SFPQ, LSM12P1, TTLL4, RASSF10, RP11-746P2.3, TCF20, KIF23, SGPL1, SINHCAF, RAB25, POLD3, ALG8, DYDC2, PAQR8,
PRRC2C, CTCF, DSCAM, PRKD1, CNOT1, RP11-142C4.4, ESRP1, PLPPR1, AMER3, NETO1, NKAIN1, GREB1L, CGN, SAP130, EPHA6, PLK4, SYTL5, KIF24, KIF18A, ZNF92, THPO, CDC25C, GGT3P, PAICS, TET1,
ALX1, MSH2, ADAM28, SLC25A39P1, TPM3P6, BNIP3P17, PTCH1, ZNF124, H2AZ1, ARHGAP19, AUNIP, PLCH1, E2F5, CAB39P1, PPM1H, BUB1B, VANGL2, ZNF334, INAVA, SMC3, FBLN7, SALL4, VN1R81P, HNRNPD, MKI67,
NUP155, ZNF695, GRIN2B, USP51, EXPH5, FAM234B, LGR4, HIC2, RPL36AP15, CRIPTOP7, GLYATL1P2, RP5-864K19.6, ZDHHC23, CTTNBP2, LAGE3P1, NKX2-3, GLYATL2, NLGN3, CNTNAP4, CTC-260E6.7, HJURP, ZC4H2, VIL1, MTAPP2, CCNB2,
RPL5, ANKRD45, FIRRM, TXNP5, SRSF2, RIPPLY3, BRCC3P1, SRSF7, SPRY4, FOXI2, ZNF134, ANKRD61, NUP153, NPM1, RSL24D1P3, RAD54L, SEMA3E, SLC16A9, RP11-589M4.4, ZNF195, SMARCD1, PABPC1P1, CTAGE14P, NUCLEOLINP1, GRHL2,
RP11-65E22.2, MSH6, RP11-325L12.5, RPS6P25, CECR2, DLGAP5, CELSR3, DRC2, NPM1P43, CCDC150, XRCC5, ACSBG2, STRBP, RNASEH1P1, ARHGAP42, NUP160, FANCA, KCNK10, ZIK1, LIX1, GAD1, CASP2, RP11-62J1.3, WFDC2, SRSF3
